Organism: Homo sapiens
Source: Enrichr library Orphanet Augmented 2021
Set type: genes associated with a disease
Resource: http://www.orphadata.org/

Genes (101):
OR52A5 RBM48P1 ASH2L BTK ICAM4 ITGA2B ANK1 MORC1 HBG1 AMHR2 RIPOR3 GFI1B NFE2 CA1 SOFU1 CRISP3 HBM TAL1 HBZP1 GATA1 HBD ACSM3 CDCA4P3 TRIM58 PKLR
LY6G6F AC104389 OR2AT4 HBBP1 PRG2 MYL4 FECH IFIT1B GYPE PRG3 RFESD MPO PRSS57 RHCE LYL1 KEL HBE1 MFSD2B OR2W3 DEFA4 DEFA3 GRAP2 TFR2 CFAP161 RHD
HBA2 SPDYC SIGLEC26P FAM124B CD46P1 ABCB10P4 XKR3 HEMGN HBA1 TUBB1 XK ST8SIA6 BTNL10P ALAS2 CLC C3orf86P MS4A3 EPB42 SPTA1 SLC25A37 FAM178B LGALS12 GYPB SIGLEC27P PPBP
RHAG PRTN3 GYPA OR2T8 SLC4A1 FBXO7 HBZ SMIM1 GP9 HBG2 ABCB10P3 OR51AB1P AHSP KLF1 MPP1 SLFN14 FBP2P1 AQP10 GMPR HBQ1 TSPO2 DUSP21 SPTB PAGE2B TRIM10
CR1L

Set: Overhydrated hereditary stomatocytosis ORPHA:3203
